GO term: L-cysteine desulfurase complex
Species: Schizosaccharomyces pombe
Database: Gene Ontology annotations
Description: A protein complex capable of cysteine desulfurase activity decomposing L-cysteine to L-alanine and sulfur. It belongs to a ubiquitous family of pyridoxal 5-phosphate (PLP)-dependent enzymes.
Identifier: GO:1990221
Parent terms: is a sulfurtransferase complex
Child terms with annotated genes: mitochondrial [2Fe-2S] assembly complex (7)
Aspect: cellular component
Evidence codes: IBA biological aspect of ancestor; IEA electronic annotation

Genes annotated directly (2):
- isd11 (Fe-sulfur cluster assembly protein Isd11): part of, IBA
- nfs1 (cysteine desulfurase Nfs1): part of, IEA

Further genes annotated to more specific terms (5):
arh1 etp1 fxn1 isu1 SPOM_SPAC4H3.09
